HDAC6 (Homo sapiens): relations recorded in curated interaction databases (part 2 of 2)

HDAC6 interacts with MCM3 (BioGRID) [PMID 35676659]; MCM5 (BioGRID) [PMID 35676659]; MCM7 (IntAct/BioGRID) [PMID 23703321, 26186194, 28514442, 33961781]; MED10 (IntAct) [PMID 15175163]; MED19 (IntAct) [PMID 15175163]; MED9 (IntAct) [PMID 15175163]; MEF2B (IntAct/BioGRID) [PMID 23974956, 25873389]; MFN2 (BioGRID) [PMID 26210454]; MICA (BioGRID) [PMID 35676659]; MIIP (BioGRID) [PMID 20008322]; MISP (BioGRID) [PMID 35676659]; MKLN1 (BioGRID) [PMID 28668087]; MKRN2 (BioGRID) [PMID 32460013]; MLF1 (IntAct) [PMID 25036637]; MLF2 (IntAct) [PMID 25036637]; MLH1 (BioGRID) [PMID 24882211, 30770470]; MMS19 (BioGRID) [PMID 22678362]; MOB1A (BioGRID) [PMID 35349706]; MOCS1 (BioGRID) [PMID 33961781]; MPRIP (BioGRID) [PMID 35676659]; MRE11 (BioGRID) [PMID 24882211]; MRPS23 (BioGRID) [PMID 35676659]; MSH2 (BioGRID) [PMID 23703321, 24882211]; MSH3 (BioGRID) [PMID 24882211]; MSH6 (BioGRID) [PMID 24882211].
HDAC6 interacts with MSLN (BioGRID) [PMID 35676659]; MSN (BioGRID) [PMID 35676659]; MTHFD1 (BioGRID) [PMID 35676659]; MUC13 (BioGRID) [PMID 35676659]; MYADM (BioGRID) [PMID 35676659]; MYBBP1A (BioGRID) [PMID 35676659]; MYBPC2 (BioGRID) [PMID 35676659]; MYC (BIND/BioGRID) [PMID 12808131, 29467282]; MYD88 (IntAct/BioGRID) [PMID 20837465, 29281743, 31268348]; MYH10 (BioGRID) [PMID 25342804, 26643866, 35676659]; MYH11 (BioGRID) [PMID 35676659]; MYH14 (BioGRID) [PMID 35676659]; MYH9 (BioGRID) [PMID 26643866, 35676659]; MYL12B (BioGRID) [PMID 35676659]; MYL6 (BioGRID) [PMID 26643866, 35676659]; MYL6B (BioGRID) [PMID 35676659]; MYL9 (BioGRID) [PMID 35676659]; MYO10 (BioGRID) [PMID 35676659]; MYO15B (BioGRID) [PMID 35676659]; MYO18A (BioGRID) [PMID 35676659]; MYO1B (BioGRID) [PMID 35676659]; MYO1C (BioGRID) [PMID 35676659]; MYO1D (BioGRID) [PMID 35676659]; MYO1E (BioGRID) [PMID 35676659]; MYO1F (BioGRID) [PMID 35676659].
HDAC6 interacts with MYO5A (BioGRID) [PMID 35676659]; MYO5B (BioGRID) [PMID 35676659]; MYO6 (BioGRID) [PMID 35676659]; NAA50 (BioGRID) [PMID 35676659]; NACA (BioGRID) [PMID 35676659]; NACAD (IntAct/BioGRID) [PMID 21900206]; NAP1L1 (BioGRID) [PMID 35676659]; NASP (IntAct/BioGRID) [PMID 21900206]; NAT10 (BioGRID) [PMID 35676659]; NAV2 (BioGRID) [PMID 23703321]; NBN (BioGRID) [PMID 24882211]; NCKAP1 (BioGRID) [PMID 35676659]; NCL (BioGRID) [PMID 26643866, 35676659]; NDUFA9 (BioGRID) [PMID 35676659]; NEDD8 (BioGRID) [PMID 33665565, 34642328]; NEK3 (BioGRID) [PMID 23703321]; NEXN (BioGRID) [PMID 35676659]; NLRP3 (BioGRID) [PMID 26471297]; NME2 (BioGRID) [PMID 35676659]; NONO (BioGRID) [PMID 26643866, 35676659]; NOP2 (BioGRID) [PMID 35676659]; NPM1 (BioGRID) [PMID 26643866, 35676659]; NR0B2 (BioGRID) [PMID 15835920]; NR1H4 (BioGRID) [PMID 23703321]; NR3C1 (BioGRID) [PMID 20018896].
HDAC6 interacts with NR4A1 (BioGRID) [PMID 19321449]; NSUN2 (BioGRID) [PMID 35676659]; NTRK1 (BioGRID) [PMID 25921289]; NUDCD3 (IntAct) [PMID 25036637]; NUDT21 (BioGRID) [PMID 35676659]; NUP50 (IntAct/BioGRID) [PMID 23752268]; NXF1 (BioGRID) [PMID 22658674]; NYAP2 (BioGRID) [PMID 33961781]; OAS3 (BioGRID) [PMID 35676659]; OAT (BioGRID) [PMID 35676659]; OGDH (IntAct/BioGRID) [PMID 26496610, 35676659]; OR10H1 (BioGRID) [PMID 33961781]; OSBPL8 (BioGRID) [PMID 35676659]; OTULIN (BioGRID) [PMID 31541095]; P4HB (BioGRID) [PMID 35676659]; PA2G4 (BioGRID) [PMID 35676659]; PABPC1 (BioGRID) [PMID 35676659]; PABPC4 (BioGRID) [PMID 35676659]; PACSIN3 (BioGRID) [PMID 35676659]; PAFAH1B1 (BioGRID) [PMID 35831314]; PARP1 (BioGRID) [PMID 35676659]; PAWR (BioGRID) [PMID 26643866, 35676659]; PCBP1 (BioGRID) [PMID 35676659]; PCBP2 (BioGRID) [PMID 35676659]; PCMT1 (BioGRID) [PMID 26643866, 35676659].
HDAC6 interacts with PCNA (BioGRID) [PMID 23703321, 35676659]; PDCD6 (BioGRID) [PMID 35676659]; PDHA1 (IntAct/BioGRID) [PMID 26496610]; PDHB (IntAct/BioGRID) [PMID 26496610]; PDHX (IntAct/BioGRID) [PMID 26496610]; PDIA3 (BioGRID) [PMID 35676659]; PDIA4 (BioGRID) [PMID 35676659]; PDIA6 (BioGRID) [PMID 29278704, 35676659]; PDLIM5 (BioGRID) [PMID 35676659]; PELO (BioGRID) [PMID 23703321]; PFKL (BioGRID) [PMID 23703321]; PFKM (BioGRID) [PMID 35676659]; PFKP (BioGRID) [PMID 23703321]; PFN1 (BioGRID) [PMID 35676659]; PGAM1 (BioGRID) [PMID 35676659]; PGAM5 (BioGRID) [PMID 35676659]; PGD (BioGRID) [PMID 35676659]; PGK1 (BioGRID) [PMID 23703321, 35676659]; PHB1 (BioGRID) [PMID 35676659]; PHB2 (BioGRID) [PMID 30009671, 35676659]; PHGDH (BioGRID) [PMID 26643866, 35676659]; PHIP (BioGRID) [PMID 31753913]; PICALM (BioGRID) [PMID 35676659]; PIGF (BioGRID) [PMID 33961781]; PIH1D1 (BioGRID) [PMID 28515276].
HDAC6 interacts with PKM (BioGRID) [PMID 23703321, 26643866, 29278704, 35676659]; PKN3 (IntAct/BioGRID) [PMID 26496610]; PKP3 (BioGRID) [PMID 35676659]; PLA2G4E (BioGRID) [PMID 35676659]; PLAA (IntAct/BioGRID/HPRD) [PMID 11689694, 23703321, 23752268, 26496610, 33961781]; PLCD3 (BioGRID) [PMID 35676659]; PLEC (BioGRID) [PMID 35676659]; PLK1 (BioGRID) [PMID 23345402]; PML (IntAct/BioGRID) [PMID 23752268]; POLA2 (IntAct/BioGRID) [PMID 21900206]; POLDIP2 (IntAct/BioGRID) [PMID 21900206]; POLR1B (IntAct/BioGRID) [PMID 21988832]; POTEE (BioGRID) [PMID 35676659]; POTEF (BioGRID) [PMID 35676659]; PPIA (BioGRID) [PMID 35676659]; PPIB (BioGRID) [PMID 35676659]; PPP1CA (BioGRID) [PMID 16186112, 35676659]; PPP1CC (BioGRID) [PMID 14670976]; PPP1R12A (BioGRID) [PMID 35676659]; PPP1R18 (BioGRID) [PMID 35676659]; PPP2R2D (BioGRID) [PMID 35676659]; PPP2R5C (BioGRID) [PMID 35676659]; PRDX1 (BioGRID) [PMID 35676659]; PRDX2 (BioGRID) [PMID 35676659]; PRDX4 (IntAct/BioGRID) [PMID 21900206, 35676659].
HDAC6 interacts with PRDX6 (BioGRID) [PMID 35676659]; PRKCA (IntAct/BioGRID) [PMID 21949397, 21952047]; PRKCZ (BioGRID) [PMID 25860570]; PRKDC (BioGRID) [PMID 33404279]; PRKN (IntAct/BioGRID) [PMID 19036992, 35256949]; PRMT1 (BioGRID) [PMID 34728620]; PRNP (BioGRID) [PMID 36543142]; PROCR (BioGRID) [PMID 35676659]; PROM1 (IntAct/BioGRID) [PMID 23084749]; PRPF8 (BioGRID) [PMID 28515276]; PRPS2 (BioGRID) [PMID 35676659]; PSMB2 (BioGRID) [PMID 32723828]; PSMC1 (BioGRID) [PMID 35676659]; PSMC5 (BioGRID) [PMID 23703321]; PSMC6 (BioGRID) [PMID 35676659]; PSMD1 (BioGRID) [PMID 23703321]; PSMD2 (IntAct/BioGRID) [PMID 25036637, 35676659]; PSMD6 (BioGRID) [PMID 35676659]; PSPC1 (BioGRID) [PMID 35676659]; PTBP1 (BioGRID) [PMID 35676659]; PTEN (BioGRID) [PMID 30631154]; PTGES (BioGRID) [PMID 35676659]; PTOV1 (BioGRID) [PMID 21090589]; PTPA (BioGRID) [PMID 26775640]; PTPMT1 (BioGRID) [PMID 35676659].
HDAC6 interacts with PTPN1 (BioGRID) [PMID 29278704]; PTPN11 (BioGRID) [PMID 26775640]; PUF60 (IntAct/BioGRID) [PMID 23752268]; PXN (BioGRID) [PMID 25070956]; QARS1 (BioGRID) [PMID 35676659]; RAB10 (BioGRID) [PMID 35676659]; RAB1B (BioGRID) [PMID 35676659]; RAB35 (BioGRID) [PMID 35676659]; RAC1 (BioGRID) [PMID 35676659]; RACK1 (BioGRID) [PMID 35676659]; RAD23B (BioGRID) [PMID 23703321, 29876933]; RAD50 (BioGRID) [PMID 24882211]; RALA (BioGRID) [PMID 35676659]; RALB (BioGRID) [PMID 35676659]; RAMP1 (BioGRID) [PMID 33961781]; RAN (BioGRID) [PMID 35676659]; RANBP9 (BioGRID) [PMID 24795145, 28668087]; RAP1B (BioGRID) [PMID 35676659]; RAP2A (BioGRID) [PMID 35676659]; RARA (BioGRID) [PMID 26643866, 35676659]; RARS1 (BioGRID) [PMID 35676659]; RASSF2 (IntAct/BioGRID) [PMID 24255178]; RBBP4 (BioGRID) [PMID 35676659]; RBM14 (BioGRID) [PMID 35676659]; RBM39 (BioGRID) [PMID 35676659].
HDAC6 interacts with RCC2 (BioGRID) [PMID 35676659]; RECQL4 (BioGRID) [PMID 29229926]; RELA (BioGRID) [PMID 26388610]; RELB (IntAct/DIP/BioGRID/HPRD) [PMID 14743216]; RFC4 (BioGRID) [PMID 35676659]; RFTN1 (BioGRID) [PMID 35676659]; RHOF (BioGRID) [PMID 35676659]; RIGI (BioGRID) [PMID 26746851]; RIPOR2 (BioGRID) [PMID 24687993]; RNF145 (BioGRID) [PMID 33961781]; RNF31 (BioGRID) [PMID 28319114]; RP2 (BioGRID) [PMID 35676659]; RPA1 (BioGRID) [PMID 28854355]; RPL10 (BioGRID) [PMID 35676659]; RPL10A (BioGRID) [PMID 35676659]; RPL11 (BioGRID) [PMID 35676659]; RPL12 (BioGRID) [PMID 35676659]; RPL13 (BioGRID) [PMID 35676659]; RPL13A (BioGRID) [PMID 35676659]; RPL14 (BioGRID) [PMID 35676659]; RPL15 (BioGRID) [PMID 35676659]; RPL17 (BioGRID) [PMID 35676659]; RPL18 (BioGRID) [PMID 35676659]; RPL18A (BioGRID) [PMID 35676659]; RPL19 (BioGRID) [PMID 35676659].
HDAC6 interacts with RPL21 (BioGRID) [PMID 26643866, 35676659]; RPL22 (BioGRID) [PMID 35676659]; RPL23 (BioGRID) [PMID 35676659]; RPL23A (BioGRID) [PMID 35676659]; RPL24 (BioGRID) [PMID 35676659]; RPL26 (BioGRID) [PMID 35676659]; RPL27 (BioGRID) [PMID 35676659]; RPL27A (BioGRID) [PMID 35676659]; RPL28 (BioGRID) [PMID 35676659]; RPL29 (BioGRID) [PMID 35676659]; RPL3 (BioGRID) [PMID 26643866, 35676659]; RPL30 (BioGRID) [PMID 35676659]; RPL31 (BioGRID) [PMID 35676659]; RPL32 (BioGRID) [PMID 35676659]; RPL34 (BioGRID) [PMID 35676659]; RPL35 (BioGRID) [PMID 35676659]; RPL36 (BioGRID) [PMID 35676659]; RPL36A (BioGRID) [PMID 22367689]; RPL38 (BioGRID) [PMID 35676659]; RPL4 (BioGRID) [PMID 35676659]; RPL5 (BioGRID) [PMID 35676659]; RPL6 (BioGRID) [PMID 35676659]; RPL7 (BioGRID) [PMID 35676659]; RPL7A (BioGRID) [PMID 35676659]; RPL8 (BioGRID) [PMID 35676659].
HDAC6 interacts with RPL9 (BioGRID) [PMID 35676659]; RPL9P7 (BioGRID) [PMID 35676659]; RPL9P8 (BioGRID) [PMID 35676659]; RPLP0 (BioGRID) [PMID 35676659]; RPLP1 (BioGRID) [PMID 35676659]; RPLP2 (BioGRID) [PMID 26643866, 35676659]; RPN1 (BioGRID) [PMID 35676659]; RPS10 (BioGRID) [PMID 35676659]; RPS11 (BioGRID) [PMID 35676659]; RPS12 (BioGRID) [PMID 35676659]; RPS13 (BioGRID) [PMID 35676659]; RPS14 (BioGRID) [PMID 35676659]; RPS15 (BioGRID) [PMID 26643866]; RPS15A (BioGRID) [PMID 26643866, 35676659]; RPS16 (BioGRID) [PMID 35676659]; RPS17 (BioGRID) [PMID 26643866, 35676659]; RPS18 (BioGRID) [PMID 26643866, 35676659]; RPS19 (BioGRID) [PMID 35676659]; RPS2 (BioGRID) [PMID 35676659]; RPS20 (BioGRID) [PMID 35676659]; RPS23 (BioGRID) [PMID 35676659]; RPS24 (BioGRID) [PMID 35676659]; RPS25 (BioGRID) [PMID 35676659]; RPS26 (BioGRID) [PMID 35676659]; RPS27 (BioGRID) [PMID 35676659].
HDAC6 interacts with RPS27A (BioGRID/HPRD) [PMID 12354939, 35676659]; RPS28 (BioGRID) [PMID 35676659]; RPS29 (BioGRID) [PMID 35676659]; RPS3 (BioGRID) [PMID 26643866, 35676659]; RPS3A (BioGRID) [PMID 35676659]; RPS4X (BioGRID) [PMID 35676659]; RPS5 (BioGRID) [PMID 26643866, 35676659]; RPS6 (BioGRID) [PMID 22367689, 23703321, 35676659]; RPS7 (BioGRID) [PMID 26643866, 35676659]; RPS8 (BioGRID) [PMID 35676659]; RPS9 (BioGRID) [PMID 35676659]; RPSA (BioGRID) [PMID 26643866, 35676659]; RRAS (BioGRID) [PMID 35676659]; RRAS2 (BioGRID) [PMID 35676659]; RRP12 (BioGRID) [PMID 35676659]; RSL1D1 (BioGRID) [PMID 35676659]; RTN4RL2 (BioGRID) [PMID 35676659]; RUNX2 (BioGRID/HPRD) [PMID 12391164, 23618908]; RUVBL1 (BioGRID) [PMID 29278704]; RUVBL2 (BioGRID) [PMID 29278704]; S100A10 (BioGRID) [PMID 35676659]; S100A4 (BioGRID) [PMID 35676659]; S100A6 (BioGRID) [PMID 35676659]; S100A9 (BioGRID) [PMID 35676659]; SAP30 (BioGRID) [PMID 35831314].
HDAC6 interacts with SAV1 (IntAct/BioGRID) [PMID 24255178]; SCRIB (BioGRID) [PMID 35676659]; SEC16A (IntAct/BioGRID) [PMID 23752268]; SEPTIN6 (IntAct) [PMID 24113571]; SEPTIN7 (IntAct/BioGRID) [PMID 24113571]; SERBP1 (BioGRID) [PMID 35676659]; SETD1A (BioGRID) [PMID 31076518]; SF3A1 (IntAct/BioGRID) [PMID 23752268]; SFPQ (BioGRID) [PMID 35676659]; SHMT2 (BioGRID) [PMID 22658674]; SIRT2 (IntAct/BioGRID/HPRD) [PMID 12620231, 17516032]; SIRT4 (IntAct) [PMID 25525879]; SKOR1 (BioGRID) [PMID 33961781]; SLC25A1 (BioGRID) [PMID 35676659]; SLC25A10 (IntAct/BioGRID) [PMID 23752268]; SLC25A11 (BioGRID) [PMID 35676659]; SLC25A3 (BioGRID) [PMID 35676659]; SLC25A5 (BioGRID) [PMID 35676659]; SLC25A6 (BioGRID) [PMID 35676659]; SLC35G1 (BioGRID) [PMID 33961781]; SLC3A2 (BioGRID) [PMID 35676659]; SLMAP (IntAct/BioGRID) [PMID 24255178]; SLX1A (IntAct/BioGRID) [PMID 28514442]; SLX1B (IntAct/BioGRID) [PMID 28514442]; SMAD4 (BioGRID) [PMID 31932471].
HDAC6 interacts with SMAD7 (BioGRID) [PMID 15831498, 15831516]; SMARCC1 (IntAct/BioGRID) [PMID 23752268]; SNAP23 (BioGRID) [PMID 35676659]; SNCA (BioGRID) [PMID 32655357]; SNCAIP (IntAct) [PMID 23284848]; SNRPB (BioGRID) [PMID 35676659]; SNRPD3 (BioGRID) [PMID 35676659]; SNTB2 (BioGRID) [PMID 35676659]; SOD1 (BioGRID) [PMID 23580651]; SPECC1L (BioGRID) [PMID 35676659]; SPICE1 (IntAct/BioGRID) [PMID 24981860]; SPOP (BioGRID) [PMID 28599312]; SPTAN1 (BioGRID) [PMID 35676659]; SPTBN1 (BioGRID) [PMID 35676659]; SPTBN2 (BioGRID) [PMID 35676659]; SQSTM1 (BioGRID) [PMID 22674379, 24086678, 26363065, 30469013, 31857589, 32082291]; SRM (BioGRID) [PMID 35676659]; SRP68 (BioGRID) [PMID 35676659]; SRPRA (BioGRID) [PMID 35676659]; SRRM2 (IntAct/BioGRID) [PMID 23752268]; SRSF1 (BioGRID) [PMID 35676659]; SRSF2 (IntAct) [PMID 21157427]; SRSF3 (BioGRID) [PMID 35676659]; SRSF7 (BioGRID) [PMID 35676659]; SSB (BioGRID) [PMID 35676659].
HDAC6 interacts with SSBP1 (BioGRID) [PMID 35676659]; SSR4 (BioGRID) [PMID 35676659]; SSRP1 (BioGRID) [PMID 35676659]; STAT3 (BioGRID) [PMID 26775640]; STIP1 (IntAct/BioGRID) [PMID 25036637, 35676659]; STK24 (BioGRID) [PMID 35676659]; STK4 (BioGRID) [PMID 26657153]; STOM (BioGRID) [PMID 35676659]; STON2 (BioGRID) [PMID 35676659]; STRAP (BioGRID) [PMID 35676659]; STUB1 (IntAct/BioGRID) [PMID 22492994, 25036637]; SUMO1 (BioGRID) [PMID 35831314]; SVIL (BioGRID) [PMID 35676659]; SYK (BioGRID) [PMID 16288017]; SYNCRIP (BioGRID) [PMID 35676659]; SYT3 (BioGRID) [PMID 35676659]; TAF1 (BIND) [PMID 12808131]; TARDBP (IntAct/BioGRID) [PMID 19910924, 23703321, 32814053]; TBC1D16 (IntAct/BioGRID) [PMID 26496610]; TBL2 (BioGRID) [PMID 35676659]; TCP1 (BioGRID) [PMID 23703321, 35676659]; TDRD6 (BioGRID) [PMID 35676659]; TECR (BioGRID) [PMID 35676659]; TEKT4 (BioGRID) [PMID 33654196]; TFRC (BioGRID) [PMID 35676659].
HDAC6 interacts with TGM3 (BioGRID) [PMID 29278704]; TIMM50 (IntAct/BioGRID) [PMID 23752268, 28514442, 33961781, 35676659]; TJP1 (BioGRID) [PMID 35676659]; TKT (BioGRID) [PMID 35676659]; TMEM161A (IntAct/BioGRID) [PMID 26496610]; TMOD3 (BioGRID) [PMID 35676659]; TMPO (BioGRID) [PMID 35676659]; TNS1 (BioGRID) [PMID 35676659]; TOP1 (BioGRID) [PMID 35676659]; TPI1 (BioGRID) [PMID 35676659]; TPM1 (BioGRID) [PMID 35676659]; TPM2 (BioGRID) [PMID 35676659]; TPM3 (BioGRID) [PMID 35676659]; TPM4 (BioGRID) [PMID 35676659]; TPPP (BioGRID) [PMID 20308065, 31505170]; TRIM21 (BioGRID) [PMID 26643866, 32796032]; TRIM27 (IntAct/BioGRID) [PMID 23752268]; TRIM28 (BioGRID) [PMID 32869873, 33783327]; TRIM33 (BioGRID) [PMID 31753913]; TRIM50 (BioGRID) [PMID 22792322, 24308962]; TRIM67 (BioGRID) [PMID 36215168]; TRRAP (BioGRID) [PMID 26643866]; TUBA1A (IntAct/BioGRID) [PMID 12024216, 12486003, 12606581, 19344692, 19893491, 19961433 and 2 more]; TUBA1B (BioGRID/HPRD) [PMID 12606581, 23703321, 23798680, 26382850, 26643866, 35676659]; TUBA1C (BioGRID) [PMID 23703321, 33654196].
HDAC6 interacts with TUBA4A (IntAct/BioGRID/HPRD) [PMID 12024216, 35676659]; TUBA8 (BioGRID) [PMID 23703321]; TUBB (BioGRID/HPRD) [PMID 12606581, 19961433, 23703321, 26643866, 35676659]; TUBB2A (BioGRID) [PMID 12024216, 19805354, 35676659]; TUBB2B (BioGRID) [PMID 12606581]; TUBB3 (BioGRID) [PMID 23703321]; TUBB4A (BioGRID) [PMID 23703321, 35676659]; TUBB4B (BioGRID) [PMID 23703321, 26643866, 30009671, 35676659]; TUBB6 (BioGRID) [PMID 35676659]; TUFM (BioGRID) [PMID 35676659]; TULP2 (IntAct/BioGRID) [PMID 28514442, 33961781]; TWF1 (BioGRID) [PMID 35676659]; TWIST1 (BioGRID) [PMID 28779345]; UACA (BioGRID) [PMID 35676659]; UBA1 (BioGRID) [PMID 35676659]; UBA52 (HPRD) [PMID 12354939]; UBB (BioGRID/HPRD) [PMID 12354939, 35271311]; UBC (IntAct/BioGRID/HPRD) [PMID 12354939, 15171253, 17512543, 20129057, 21690293, 24023063 and 9 more]; UBD (BioGRID) [PMID 19033385, 21090589, 25422469]; UBE2D1 (BioGRID) [PMID 17588522, 33020410]; UBE2D3 (BioGRID) [PMID 17588522]; UBE2E1 (BioGRID) [PMID 17588522]; UBE2H (BioGRID) [PMID 17588522]; UBE2M (BioGRID) [PMID 28581483, 35676659]; UBL7 (IntAct/BioGRID) [PMID 26186194, 28514442, 33961781].
HDAC6 interacts with ULBP2 (BioGRID) [PMID 35676659]; ULK1 (BioGRID) [PMID 30335599]; UNC45A (BioGRID) [PMID 35676659]; UPF1 (BioGRID) [PMID 35676659]; USP10 (BioGRID) [PMID 32382008]; USP47 (IntAct/BioGRID) [PMID 23752268]; USP7 (IntAct/BioGRID) [PMID 23752268]; USP9X (IntAct/BioGRID) [PMID 23752268]; UTP15 (IntAct/BioGRID) [PMID 26496610]; UTP4 (IntAct/BioGRID) [PMID 26496610]; VAPA (BioGRID) [PMID 35676659]; VCP (BioGRID/HPRD) [PMID 11689694, 18261755, 27623077]; VDAC2 (BioGRID) [PMID 35676659]; VIM (BioGRID) [PMID 35676659]; VIRMA (BioGRID) [PMID 29507755]; VKORC1 (IntAct/BioGRID) [PMID 21103663, 26496610]; VPS35 (BioGRID) [PMID 35676659]; VTN (BioGRID) [PMID 35676659]; WDR1 (BioGRID) [PMID 35676659]; WRAP73 (BioGRID) [PMID 33961781]; XPO1 (BioGRID) [PMID 22334690, 26673895]; XPOT (IntAct/BioGRID) [PMID 26496610]; XRCC5 (BioGRID) [PMID 23703321]; XRCC6 (BioGRID) [PMID 21847364, 25299772]; XRN2 (BioGRID) [PMID 35676659].
HDAC6 interacts with YBX1 (BioGRID) [PMID 35676659]; YES1 (BioGRID) [PMID 35676659]; YWHAE (BioGRID) [PMID 23472066, 35676659]; YWHAQ (BioGRID) [PMID 35676659]; YWHAZ (BioGRID) [PMID 25770209, 35676659]; ZBTB16 (BioGRID/HPRD) [PMID 15467736]; ZMYM1 (IntAct/BioGRID) [PMID 26496610]; ZMYM3 (IntAct/BioGRID) [PMID 23752268]; ZNF10 (BioGRID) [PMID 33961781]; ZNF185 (BioGRID) [PMID 35676659]; ZNF205 (IntAct/BioGRID) [PMID 21900206]; ZNF217 (BioGRID) [PMID 35831314]; ZNF354A (BioGRID) [PMID 35676659]; ZNF354C (BioGRID) [PMID 32869873]; ZNF518A (IntAct/BioGRID) [PMID 26496610]; ZNF75A (BioGRID) [PMID 33961781]; ZRANB1 (BioGRID) [PMID 35944360].
HDAC6 is in a complex with AURKA (CORUM) [PMID 25367221]; CTNNB1 (CORUM) [PMID 15782138]; EP300 (CORUM) [PMID 15782138]; SUMO1 (CORUM) [PMID 15782138]; TCF4 (CORUM) [PMID 15782138].